# ZNF280C (zinc finger protein 280C)

Organism: Homo sapiens
Source: ChEA3 tissue library, osteoblast
Content: genes co-expressed with the factor in samples of this tissue

Co-expressed genes (300):
PPP6R3, NRIP1, ARID2, POU2F1, TRIM33, CHD8, PDE7A, RSBN1L, TMED8, USP22, LCOR, CHD1, CNOT1, SPIN1, FBXO21, SP3, RIF1, MSL2, PDS5A, UBR5, EML4, CEP85L, AQR, ERCC6L2, DDX6,
ZBTB24, RBM12, GAPVD1, AHCTF1, RLIM, ADNP2, SCAF8, CAPRIN1, XPO4, ERBIN, KDM5A, ZNF782, ZFX, ZNF292, REST, SMCHD1, SENP1, MTMR4, RP11-1264N5.1, CHD4, PTBP2, RNF169, USP9X, NSD1, RBM12B,
APPL1, ZMYM4, ALMS1, PCM1, CAND1, NUP98, PAXIP1, PRKDC, DCAF16, ZNF587B, LINS1, QRICH1, EPM2AIP1, CTDSPL2, TET1, CNOT6L, EMSY, RBM15, SMAD5, RSBN1, MGA, ANAPC1, PAFAH1B2, WDR36, TAOK1,
EIF2S3, ZNF484, RO60, PUS7L, MARCKS, PRPF40A, REPS1, MED13, UBE4A, CDK12, CSNK1G1, RICTOR, MATR3, PBRM1, ZSCAN12, KLHL11, N4BP2, PHIP, PPP2R3A, CEP192, ZMYM1, USP24, RAPGEF6, XRN1, KPNA6,
BNC2, AXL, DENND4C, CEP295, ZBTB33, CCNT1, MRTFB, CEP350, LMTK2, KDM1A, KDM6A, GTF3C4, NF1, MOB1A, ANGEL2, SBNO1, STAG2, ZNF644, ECPAS, AL109923.1, CSNK1A1, KMT2A, ATG2B, MAPK8, BCLAF1,
TCF20, PTPN14, TLK2, THRAP3, RLF, KDM3B, CENPC, ZNF236, PTPRQ, CACUL1, FOXP1, ZNF451, MIB1, ASH1L, PAPOLG, NUP133, FRYL, YOD1, UBE3A, RP11-613M10.8, KMT2C, HUWE1, BPTF, EPC2, RC3H1,
TNRC6B, ZZZ3, BIRC6, FRS2, ATAD2B, NUFIP2, FBXO34, MCPH1, TRIP12, SHPRH, SIN3A, ZYG11B, PHF3, ZNF148, ATL3, KAT6A, JMJD1C, FLNB, RIMKLBP2, RBM27, POLR2B, LIFR, EDRF1, ZC3H11A, RANBP2,
ZSCAN23, PDS5B, CEP97, ZNF678, ZBED6, ZBTB35, TET2, ZNF407, MPHOSPH9, TNKS, USP34, TRIO, PRR14L, ZNF658, AC092881.1, NUDT3, RAD54L2, PAN3, CLPX, MIER3, AC000367.1, ZNF805, PTBP3, ICE1, SMG1P3,
RBFOX2, INTS2, CTD-2384B9.1, TAF2, NFATC3, PMS2, ANKRD36C, SMAD1, ZNF652, COPG2, ANKRD36B, MCM9, MIDEAS, DCP2, NAA16, SMARCAD1, RP11-157K17.5, WDR33, RP11-484L7.2, POMK, KIAA0586, SPATA1, SETD2, NOTCH2, SHOC1,
SLF2, TTN, DPY19L1P1, PHLPP2, SMG1, ARK2N, SMAD4, DYRK1A, ATP5PDP4, PHC3, ARFGEF1, NCOA1, CPSF2, APPBP2, ANKRD17, TOPORS, G3BP1, CSDE1, TULP4, FOXJ3, PYGO1, GABPB1, GPATCH2, LRBA, NKX2-3,
ASAH2B, UBR1, LRIG2, BRWD1, ZNF510, MYO9A, HECTD1, MIOS, BLTP1, SLC30A7, INO80D, DSE, ANKRD18EP, PKN2, HMGN2P38, THUMPD1, ZNF286A, DIP2B, TBL1XR1, HAPSTR1, RP3-509L4.3, ARL5B, OPA1, TIAM2, HELZ,
GCSAML, KANSL1L, RP11-274B21.1, TMX2P1, SLC16A7, PELI2, DHX57, RGPD8, USP28, ZC3H14, ASB7, LINGO3, ANKRD36, PALS2, PSAPL1, SNX30, ZBTB20, ZNF776, ZNF772, MSH3, RP11-16E23.4, TDRD3, SMARCA5, FUBP1, TPP2
